GO term: solute:inorganic anion antiporter activity
Species: Aspergillus nidulans FGSC A4
Database: Gene Ontology annotations
Description: Enables the transfer of a solute or solutes from one side of a membrane to the other according to the reaction: inorganic anion(out) + solute(in) = inorganic anion (in) + solute(out).
Identifier: GO:0005452
Synonyms: inorganic anion exchanger activity
Parent terms: is a antiporter activity
Aspect: molecular function
Evidence codes: IEA electronic annotation

Genes annotated directly (2):
- ANIA_00218 (anion exchange family protein): enables, IEA
- ANIA_04904 (anion exchange family protein): enables, IEA
